# increased inflammatory response

Organism: Mus musculus (genes given as human orthologs)
Source: Harmonizome dataset MPO Gene-Phenotype Associations
Set type: phenotype
Association: gene-phenotype associations from phenotyping studies of knockout mice
Measurement: association by various assays depending on phenotype

A abnormal increase in the inflammatory response to injury or infection. (Human Phenotype Ontology, HP_0012649)

Genes (752):
FIGN, SIRT7, LAMB2, TBX21, NRTN, LIF, FAS, PKD1, SSTR4, ITGB7, FCGR1A, ZNF148, LRIG2, JAK1, SPEF2, CYS1, TRAF3IP2, SLC22A4, CD38, FCGR2B, LAT2, CFP, CTSE, IL17F, OCLN,
IFNGR1, ANK1, LILRB4, CROCC, SLC9A4, NTAN1, MDK, LAMA2, MGAT5B, PTGES, UNC93B1, FBXO11, IL1R1, SLC30A4, MARCO, TMPRSS2, IL2RG, WT1, SFTPC, APCS, BGN, IL17RA, E2F1, SELE, TNFRSF1A,
RORA, HPGDS, SFTPD, NFE2L2, COL13A1, PEX7, TRAFD1, ROCK1, PKP3, TNFSF10, MMP10, CXCL10, AGT, MME, MATN3, WRN, PPT1, MTSS1, SRC, IL4, CD28, TNS1, BLMH, TTLL1, AHR,
MC4R, MTAP, NDFIP1, C3, GUCY1B1, PTGER4, SYVN1, CPN1, IL6ST, PLAU, ACOX1, DSG4, LARGE1, POSTN, FERMT1, SERPINA6, NPHP3, ANXA1, TNFAIP3, WAS, OSTM1, RCAN1, MMP7, SMTN, ABL1,
PTGS1, SGCA, MT-CO1, EBI3, GNAI2, SCTR, IER3, HAVCR1, ICOS, PSIP1, ABCC4, COMMD3-BMI1, ARID5B, TK1, NOS3, FES, SYT7, PTPN22, ACKR1, IL23A, MECOM, SLC39A5, TIMP3, APRT, PTGES2,
NOS2, MERTK, TSC22D3, MET, ST6GAL1, ACAN, IL13, TLR3, SIAE, IGFBP1, SLC2A4, IL1RN, UACA, PSTPIP2, SOX2, IKZF1, EDA, NAGLU, CCR5, ELOVL3, MEP1A, TIPE2, TKTL1, NCOA3, CCL13,
PTPN6, DDIT3, GNB1L, OTC, ULK4, DCN, FFAR2, C4A, LTBP3, APOE, FCER1A, AK7, TRPM4, SHARPIN, CBY1, SELP, COL9A1, MYD88, PLA2G3, CYTL1, TDRD7, OSMR, CRIM1, IL2RB, PTGDR2,
MMP2, LYN, DTX1, GFUS, NIPBL, SOCS2, SPTA1, CARD11, ITGB2, SNAI2, NLRP3, WDR1, MAF, KLF15, SH3BP2, NFKBIB, TOMM5, FOXP3, TBX1, NPC1, AIRE, TNFRSF14, CXCR2, CEBPE, B2M,
SERPINC1, MMP3, BCL6, CHD2, KIT, HCK, CASP12, PGLYRP1, MAN2A1, PROC, TNFRSF13B, NDST2, PPARG, SPARC, CTSS, RAG1, BPIFA1, TNFSF13, KIF1C, IL22RA2, KITLG, TRIM21, CDKN1A, BTK, CTLA4,
MYH9, MEN1, DST, KCNE3, NLRP12, NFKBIA, APP, MAP3K14, TNFSF15, ABCA1, HYDIN, INHBB, ATF3, FCGR2A, CD69, TMEM79, ZAP70, IL27, APOA4, CISH, GIMAP1-GIMAP5, ITGB6, ARRB2, CSF2RB, ABCG1,
CACNA1C, LIPA, USP18, PRKDC, GSTK1, CUX1, GPX7, DNAH5, TLR9, MTA2, LTB4R2, TIMP1, HSPG2, TUSC2, ADAM8, TBXA2R, OLFM4, HLA-A, GAST, FCGR3A, MFGE8, BCL2L11, GPR15, GFI1, SCARA5,
PROX1, CEBPA, GNE, MST1R, IL17RE, SYK, BSG, HOXA5, SIRT3, CLCA1, SLC19A3, IL2, MMUT, KMT2E, TYROBP, COL4A3, PIK3CD, CD300LF, DPCD, GSTZ1, GLMP, RPL22, F2RL1, MEFV, SALL4,
PGLYRP4, RASSF5, NEDD4L, DMBT1, SEC23B, BRCA1, TOP3B, CLEC4D, ASH1L, TICAM1, NCKAP1L, CD36, LTBP4, FKBP11, NCF1, RO60, RELB, CAV1, ISL1, GPR132, NOD2, CTNNB1, CASR, MUC5B, TNIP1,
FAH, AGR2, TGFA, PECAM1, ALOX5AP, ATF2, BCR, AGPAT2, MFSD8, GPR34, NFKBIZ, THBS1, IL20RB, GALC, CHD7, BMAL1, SLC2A9, HABP2, TRPV1, SGPL1, IRF1, TIA1, NLRP6, TNS2, GIT2,
SLC26A1, LIMK2, SGCB, SLC3A1, VIPR2, SRXN1, TRPV5, TNFRSF1B, MARK2, LGALS9B, NR5A2, TNFRSF9, IL22, IL12RB2, EFS, NFKBID, PYCARD, FMOD, DMD, LEPR, TOM1L2, SFTPA1, RUNX3, RIGI, CSF2,
PDCD1LG2, MTUS1, STAT3, IL6R, PIK3C2A, PGLYRP2, LIG4, PGR, SMAD3, F11R, GLIS2, MBTPS1, CHUK, EPHA1, CD200, CFB, PTAFR, BMX, MIR223, TANK, AQP3, MYH4, HLA-DQB1, EYA4, NPAS3,
FAIM, CCL3L3, PIP5K1B, DUSP1, PAX6, RAD23B, HSPB1, ID3, IL10RA, SIRT1, MST1, CD44, TRPM7, TLR4, B3GNT6, PTPRC, GRHPR, TSLP, LPAR2, ARIH2, LTB4R, COL4A5, PDSS2, C5AR2, CLPP,
PPARA, ENPP1, COL11A1, CIITA, XDH, LRRK2, IL27RA, ESR2, CTSB, HMOX1, FLG, LTA, IKZF3, ATP7A, CTSV, IL2RA, EIF2AK2, PILRA, F2R, TRPV3, PXDN, PIAS1, MC3R, GADD45A, PHEX,
SH3PXD2B, TBC1D23, F2, ITGB3, E2F2, CAMP, ORAI1, TLR5, HR, PTGER3, EGR1, GPC3, RAPGEF3, PLG, HTR3A, TET2, WDR83, ADAMTS5, NLRX1, IL18, CCR1, CLEC5A, CPB2, FOXO3, GCNT3,
SYNE1, LAT, THBD, RHBDD3, GJA1, COL1A1, PCSK1, PDX1, NR1H3, DNASE1, GATA5, GPSM3, USP25, CHSY1, UOX, SLC9A2, ADM, IL10, POLB, TP63, GPRC5A, SDC1, ANKH, MGAT2, FPR2,
PLA2G2D, AIF1, CSTB, LYST, IL33R, MMP14, LYZ, PSAP, FADS2, ARHGDIA, REN, RGS13, PLAT, CD72, TACR1, IL17A, CLEC7A, PLCG2, MIR155, PTGDR, SLC12A1, HNRNPD, TFF3, IGHG1, SOD3,
BAG4, SUMF1, TGFB1, NFAT5, CBFA2T2, IRF2, TLR8, A2M, LDLR, SYCN, DSC1, IGHM, SELL, ERN2, PKHD1, IL25, KSR1, CD274, XCL1, ALMS1, PTPN2, IL36RN, LECT2, MIR140, TIGAR,
LTC4S, CEBPB, ENTPD5, RPL38, INPP5D, ALS2, CYLD, PAX7, PLAUR, MIR122, ADAM17, CD276, CD109, KCNJ8, TAX1BP1, HIC1, STK36, RAG2, MPZL3, MMP9, WWTR1, BLOC1S6, KCNA1, SMAD9, CR1L,
LTB, PKN1, RORC, MAVS, PLA2G4A, IDUA, TP73, DUSP2, LEP, ACKR3, YIPF6, PIK3CG, BIN3, ACE, LHCGR, CORO1A, TNF, GPX1, C1QA, ADORA2B, RUNX1, PAPSS2, TPSAB1, PRF1, REL,
SOCS3, TREX1, MAP3K1, GADD45B, TTC7A, CD151, PDCD1, FOS, SIGLEC8, JUND, CUZD1, SERPINB1, VDR, STIP1, HPS1, IFNB1, TGIF1, ICAM1, IFNG, AKAP12, SLPI, CX3CR1, HEXB, NR1H4, E2F3,
ZFP36, GDNF, DKC1, TRAF4, ABCB4, ANXA7, FYN, RGS3, CD4, FCER2, FGFR1, AMPD3, MAT1A, SERPINE1, IL4R, PRG2, CFH, JAK3, LORICRIN, INS, CD1D, PRDX3, ACVR1, LAMC2, CXCR3,
TYK2, CRLF2, C3AR1, PTPRN, UBE3B, NOTCH1, PHYH, LGALS3, PTGS2, NFKB2, FBN1, DUSP10, FASLG, LGALS3BP, NLRC3, APEX1, TTN, IDO1, TP53, CFTR, RC3H1, A4GNT, JAM3, RELA, ALOX15,
GAD2, NEIL1, KIF27, MILR1, ARL3, NCOA5, PIP, IL33, CBS, IL6, MUC2, TLR2, DSG3, NFKB1, CYBB, IL10RB, IKBKE, ERRFI1, NFIL3, INHA, SPTB, PFDN1, SSBP2, CMKLR1, E2F4,
PGLYRP3, RASA1, PPARD, CLEC4G, HYAL1, PRKCD, CYSLTR1, EREG, STAT6, TP53INP1, IKBKG, GOLM1, TBK1, TIPARP, FTO, SCARF1, ESR1, LGR4, RNF128, SOCS1, C1QTNF3, RETNLB, EPCAM, COX4I2, SIGIRR,
RASGRP4, CHRNA3, PGM3, IRAK3, SPDEF, SCP2, SIRT6, PTX3, C1GALT1, SLC7A9, RASGRP1, VIP, CACNA2D2, TINF2, CCR7, ACKR2, DIAPH1, FOXN1, ATG16L1, TREML1, PPIA, AQP12A, CCR2, CYBA, COMP,
CLU, PARG

Link: http://www.informatics.jax.org/searches/Phat.cgi?id=MP:0001846
